isolated cleft palate
Danio rerio, Alliance of Genome Resources disease annotations

A cleft palate seen as an isolated malformation, distinct from cleft lip with or without cleft palate.

Identifier: DOID:0110213
Synonyms: isolated cleft palate, and mental retardation
Parent terms: is a intellectual disability; is a cleft palate
Evidence codes: IEA electronic annotation

Associated genes (1):
- satb2 (SATB homeobox 2): implicated via orthology, IEA based on Satb2 (Mmu)
